Organism: Homo sapiens
Source: GenCC gene-disease validity submissions

Genes (1):
- TUBA8 (tubulin alpha 8): limited (unknown, Labcorp Genetics (formerly Invitae)) PMID:609528 PMID:19896110; supportive (autosomal recessive, Orphanet) PMID:19896110; limited (autosomal recessive, G2P) PMID:19896110

Shown not to apply (1):
- TUBA8 : disputed evidence (autosomal recessive, ClinGen) PMID:19896110 PMID:29588952; disputed evidence (autosomal recessive, PanelApp Australia)

Disease: polymicrogyria with optic nerve hypoplasia
Identifier: MONDO:0013172
